Coxsackievirus B4 (strain JVB / Benschoten / New York/51): curated Gene Ontology annotations
Source: UniProt-GOA
Evidence codes: IDA direct assay; ISS sequence or structural similarity

positive stranded viral RNA replication (biological process, GO:0039690)
- P08292 (Genome polyprotein): involved in, ISS

symbiont-mediated activation of host autophagy (biological process, GO:0039520)
- P08292: involved in, ISS

symbiont-mediated suppression of host mRNA export from nucleus (biological process, GO:0039522)
- P08292: involved in, ISS

symbiont-mediated suppression of host translation initiation (biological process, GO:0039606)
- P08292: involved in, IDA PMID:8396129

host cell cytoplasm (cellular component, GO:0030430)
- P08292: located in, ISS

host cell nucleus (cellular component, GO:0042025)
- P08292: located in, ISS

ribonucleoside triphosphate phosphatase activity (molecular function, GO:0017111)
- P08292: enables, ISS
